GO term: quinolinate biosynthetic process
Species: Pseudomonas aeruginosa PAO1
Database: Gene Ontology annotations
Description: The chemical reactions and pathways resulting in the formation of quinolinate, the anion of quinolinic acid, also known as 2,3-pyridinedicarboxylic acid.
Identifier: GO:0019805
Synonyms: quinolinate anabolism; quinolinate biosynthesis; quinolinate formation; quinolinate synthesis
Parent terms: is a dicarboxylic acid biosynthetic process; is a quinolinate metabolic process; is a pyridine-containing compound biosynthetic process
Aspect: biological process
Evidence codes: IEA electronic annotation

Genes annotated directly (2):
- kynU (kynureninase KynU): involved in, IEA
- nadA (quinolinate synthetase): involved in, IEA
